Organism: Homo sapiens
Source: Orphanet rare diseases and associated genes

Associated genes (2):
- MITF (melanocyte inducing transcription factor): major susceptibility factor, PMID:22012259
- MET (MET proto-oncogene, receptor tyrosine kinase): disease-causing somatic mutation(s), PMID:26536169

Disease: Papillary renal cell carcinoma
Papillary renal cell carcinoma is a rare subtype of renal cell carcinoma, arising from the renal tubular epithelium and showing a papillary growth pattern, which typically manifests with hematuria, flank pain, palpable abdominal mass or nonspecific symptoms, such as fatigue, weight loss or fever. Symptoms related to metastatic spread, such as bone pain or persistent cough, are frequently associated since early diagnosis is not common. It is typically multifocal, bilateral, and in most cases sporadic, although different hereditary syndromes, such as Hereditary leiomyoma renal cell carcinoma, Birt-Hogg-Dubé syndrome and Tuberous sclerosis, may predispose to the development of papillary renal cell carcinoma.
Identifier: ORPHA:319298
Parent terms: is a Renal cell carcinoma
